positive regulation of spermidine biosynthetic process
Sus scrofa, Gene Ontology annotations

Any process that activates or increases the frequency, rate or extent of spermidine biosynthetic process.

Identifier: GO:1901307
Synonyms: activation of spermidine anabolism; activation of spermidine biosynthesis; activation of spermidine formation; activation of spermidine synthesis; positive regulation of spermidine anabolism; positive regulation of spermidine biosynthesis
Parent terms: is a positive regulation of biosynthetic process; is a positive regulation of amine metabolic process; is a regulation of spermidine biosynthetic process
Regulates: positively regulates spermidine biosynthetic process
Aspect: biological process
Evidence codes: IEA electronic annotation

Genes annotated directly (1):
- PAOX (polyamine oxidase): involved in, IEA
